GO term: negative regulation of transcription elongation by RNA polymerase II
Species: Sus scrofa
Database: Gene Ontology annotations
Description: Any process that stops, prevents, or reduces the frequency, rate or extent of transcription elongation, the extension of an RNA molecule after transcription initiation and promoter clearance by the addition of ribonucleotides, catalyzed by RNA polymerase II.
Identifier: GO:0034244
Synonyms: negative regulation of RNA elongation from RNA polymerase II promoter; negative regulation of transcription elongation from RNA polymerase II promoter
Parent terms: is a negative regulation of DNA-templated transcription, elongation; is a regulation of transcription elongation by RNA polymerase II
Regulates: negatively regulates transcription elongation by RNA polymerase II
Aspect: biological process
Evidence codes: IBA biological aspect of ancestor; IEA electronic annotation; ISS sequence or structural similarity

Genes annotated directly (3):
- NELFCD (negative elongation factor complex member C/D): involved in, IBA; IEA
- NELFB (negative elongation factor complex member B): involved in, IBA; IEA
- PPP1R10 (protein phosphatase 1 regulatory subunit 10): involved in, ISS; IEA

Genes annotated directly: involved in, IEA (6):
PARP1, RNF8, LOC102165761, NELFE, RECQL5, HEXIM1
